# Hypoparathyroidism, Autosomal Recessive

Organism: Rattus norvegicus
Source: Rat Genome Database disease ontology annotations
Evidence codes: ISO sequence orthology

Genes annotated directly (1):
- Pth (parathyroid hormone): ISO PMID:1302009

Identifier: DOID:9005354
Parent terms: is a familial isolated hypoparathyroidism
